GO term: protein histidine phosphatase activity
Species: Pseudomonas aeruginosa PAO1
Database: Gene Ontology annotations
Description: Catalysis of the reaction: protein histidine phosphate + H2O = protein histidine + phosphate.
Identifier: GO:0101006
Parent terms: is a phosphoprotein phosphatase activity; is a hydrolase activity, acting on phosphorus-nitrogen bonds
Aspect: molecular function
Evidence codes: IBA biological aspect of ancestor; IEA electronic annotation

Genes annotated directly (4):
- cheY (chemotaxis protein CheY): enables, IBA
- PA1616 (hypothetical protein): enables, IEA
- PA1785 (hypothetical protein): enables, IBA
- PA5364 (two-component response regulator): enables, IBA
